Organism: Homo sapiens
Source: miEAA, NPInter precursor

microRNAs (1):
- hsa-mir-421

microRNA set: AC093391.2
